GO term: acetylcholinesterase activity
Species: Gallus gallus
Database: Gene Ontology annotations
Description: Catalysis of the reaction: acetylcholine + H2O = choline + acetate.
Identifier: GO:0003990
Parent terms: is a cholinesterase activity
Aspect: molecular function
Evidence codes: IBA biological aspect of ancestor; IEA electronic annotation

Genes annotated directly (2):
- ACHE (acetylcholinesterase (Cartwright blood group)): enables, IEA; IBA
- A0A8V0X5B8: enables, IBA; IEA
